# response to cocaine

Organism: Macaca mulatta
Source: Gene Ontology annotations
Aspect: biological process
Evidence codes: IEA electronic annotation

Any process that results in a change in state or activity of a cell or an organism (in terms of movement, secretion, enzyme production, gene expression, etc.) as a result of a cocaine stimulus. Cocaine is a crystalline alkaloid obtained from the leaves of the coca plant.

Genes annotated directly (1):
- DRD3 (dopamine receptor D3): involved in, IEA

Further genes annotated to more specific terms (4):
- SLC1A1 (solute carrier family 1 member 1)
- SLC1A2 (solute carrier family 1 member 2)
- SLC1A3 (solute carrier family 1 member 3)
- TGM2 (transglutaminase 2)

Identifier: GO:0042220
Parent terms: is a response to alkaloid; is a response to oxygen-containing compound
Child terms with annotated genes: behavioral response to cocaine (1); cellular response to cocaine (4)
